# GO0051897 positive regulation of protein kinase b signaling cascade

Organism: Mus musculus
Source: miEAA, miRWalk GO mature

microRNAs (33):
- mmu-let-7b-5p
- mmu-mir-100
- mmu-miR-122-5p
- mmu-miR-124-3p
- mmu-miR-125b-5p
- mmu-miR-133a-3p
- mmu-miR-136-5p
- mmu-miR-141-3p
- mmu-miR-142a-3p
- mmu-miR-149-5p
- mmu-miR-15a-5p
- mmu-miR-17-5p
- mmu-miR-1a-3p
- mmu-miR-210-3p
- mmu-miR-21a-5p
- mmu-miR-223-3p
- mmu-miR-24-3p
- mmu-miR-297a-5p
- mmu-miR-298-5p
- mmu-miR-301b-3p
- mmu-miR-30a-5p
- mmu-miR-30e-5p
- mmu-miR-324-3p
- mmu-miR-340-5p
- mmu-miR-34b-5p
- mmu-miR-351-5p
- mmu-miR-362-5p
- mmu-miR-425-5p
- mmu-mir-483
- mmu-miR-541-5p
- mmu-miR-758-3p
- mmu-miR-7b-5p
- mmu-miR-9-5p
